response to acidic pH
Homo sapiens, Harmonizome dataset GO Biological Process Annotations 2023

Any process that results in a change in state or activity of a cell or an organism (in terms of movement, secretion, enzyme production, gene expression, etc.) as a result of a pH stimulus with pH < 7. pH is a measure of the acidity or basicity of an aqueous solution. (Gene Ontology, GO_0010447)

Link: http://amigo.geneontology.org/amigo/term/GO_0010447
Set type: biological process
Association: gene-biological process associations from curated gene annotations
Measurement: association by literature curation

Genes (18):
- AQP10 (aquaporin 10)
- CHP1 (calcineurin like EF-hand protein 1)
- CTSS (cathepsin S)
- GPR151 (G protein-coupled receptor 151)
- GPR31 (G protein-coupled receptor 31)
- GPR4 (G protein-coupled receptor 4)
- GPR65 (G protein-coupled receptor 65)
- LGMN (legumain)
- PKD1L3 (polycystin 1 like 3, transient receptor potential channel interacting)
- PKD2L1 (polycystin 2 like 1, transient receptor potential cation channel)
- RAB11B (RAB11B, member RAS oncogene family)
- RAB11FIP5 (RAB11 family interacting protein 5)
- SCNN1A (sodium channel epithelial 1 subunit alpha)
- SCNN1B (sodium channel epithelial 1 subunit beta)
- SCNN1D (sodium channel epithelial 1 subunit delta)
- SCNN1G (sodium channel epithelial 1 subunit gamma)
- SLC9A1 (solute carrier family 9 member A1)
- TRPV1 (transient receptor potential cation channel subfamily V member 1)
